Organism: Homo sapiens
Source: miEAA, GO Annotations indirect mature

microRNAs (67):
- hsa-let-7b-5p
- hsa-miR-1-3p
- hsa-miR-1206
- hsa-miR-122-5p
- hsa-miR-1224-3p
- hsa-miR-1260a
- hsa-miR-1260b
- hsa-miR-1306-5p
- hsa-miR-1343-3p
- hsa-miR-143-5p
- hsa-miR-155-5p
- hsa-miR-16-5p
- hsa-miR-1827
- hsa-miR-192-5p
- hsa-miR-1976
- hsa-miR-215-5p
- hsa-miR-25-5p
- hsa-miR-3135b
- hsa-miR-342-3p
- hsa-miR-34b-3p
- hsa-miR-3614-5p
- hsa-miR-3652
- hsa-miR-3655
- hsa-miR-378g
- hsa-miR-3929
- hsa-miR-412-3p
- hsa-miR-423-3p
- hsa-miR-4279
- hsa-miR-4430
- hsa-miR-4437
- hsa-miR-4478
- hsa-miR-4524b-3p
- hsa-miR-4649-3p
- hsa-miR-4674
- hsa-miR-4722-5p
- hsa-miR-4740-3p
- hsa-miR-4768-3p
- hsa-miR-4797-5p
- hsa-miR-485-5p
- hsa-miR-504-3p
- hsa-miR-532-3p
- hsa-miR-5698
- hsa-miR-6499-3p
- hsa-miR-6500-3p
- hsa-miR-660-3p
- hsa-miR-662
- hsa-miR-663a
- hsa-miR-663b
- hsa-miR-665
- hsa-miR-6742-3p
- hsa-miR-6746-5p
- hsa-miR-6747-3p
- hsa-miR-6749-3p
- hsa-miR-6771-5p
- hsa-miR-6778-3p
- hsa-miR-6783-3p
- hsa-miR-6808-5p
- hsa-miR-6812-3p
- hsa-miR-6818-3p
- hsa-miR-6852-5p
- hsa-miR-6884-5p
- hsa-miR-6893-5p
- hsa-miR-7160-5p
- hsa-miR-744-5p
- hsa-miR-9-5p
- hsa-miR-939-3p
- hsa-miR-940

microRNA set: positive regulation of lipid kinase activity (GO:0090218)
